# GO0002062 chondrocyte differentiation

Organism: Homo sapiens
Source: miEAA, miRWalk GO mature

microRNAs (59):
- hsa-miR-200a-3p
- hsa-miR-370-3p
- hsa-miR-192-5p
- hsa-miR-29a-3p
- hsa-miR-20a-5p
- hsa-let-7g
- hsa-miR-185-5p
- hsa-miR-877-5p
- hsa-miR-106a-5p
- hsa-miR-148b-3p
- hsa-miR-140-5p
- hsa-miR-21-5p
- hsa-miR-92a-3p
- hsa-miR-26a-5p
- hsa-let-7b
- hsa-miR-424-5p
- hsa-miR-296-3p
- hsa-miR-34c-5p
- hsa-miR-133b
- hsa-miR-17-5p
- hsa-miR-125b-5p
- hsa-let-7g-5p
- hsa-miR-16-5p
- hsa-miR-34b-3p
- hsa-miR-26b-5p
- hsa-miR-17-3p
- hsa-miR-320a-3p
- hsa-miR-148a-3p
- hsa-miR-124-3p
- hsa-miR-505-3p
- hsa-let-7c
- hsa-miR-100-5p
- hsa-let-7f-5p
- hsa-miR-130b-3p
- hsa-miR-93-5p
- hsa-let-7e-5p
- hsa-miR-10a-5p
- hsa-miR-29b-3p
- hsa-let-7a-5p
- hsa-let-7d-5p
- hsa-miR-204-5p
- hsa-miR-375-3p
- hsa-miR-98-5p
- hsa-let-7e
- hsa-miR-744-5p
- hsa-miR-19b-3p
- hsa-miR-335-5p
- hsa-miR-760
- hsa-miR-193b-3p
- hsa-miR-34a-5p
- hsa-miR-24-2-5p
- hsa-miR-99a-5p
- hsa-miR-223-3p
- hsa-miR-24-3p
- hsa-miR-633
- hsa-miR-181b-5p
- hsa-let-7b-5p
- hsa-miR-141-3p
- hsa-let-7c-5p
